Set: Tuberous Sclerosis
Species: Homo sapiens
Database: Enrichr library Enrichr Users Contributed Lists 2020
Set type: gene lists contributed by users
Resource: https://maayanlab.cloud/Enrichr

Genes (39):
YWHAH, RICTOR, MSN, DOCK7, YWHAQ, YWHAB, FBXW5, TIGAR, IKBKB, MLST8, HERC1, RPTOR, PYGB, DDIT4, PAM, EIF4EBP1, MAPKAPK2, DEPTOR, TBC1D7, TSC1, RDX, AKT2, SRSF5, NDUFB10, BAZ1B,
MTOR, FBXL6, HECW2, RPS6KB1, BEX3, YWHAG, MAPKAP1, AKT1S1, AKT3, TSC2, PRR5, NEFL, RHEB, YWHAE
